Organism: Homo sapiens
Source: Enrichr library ARCHS4 Tissues
Set type: genes most highly and specifically expressed in a cell line or tissue across uniformly processed public RNA-seq samples
Resource: http://amp.pharm.mssm.edu/archs4

Genes (2314):
A2M, ABCA2, ABCA3, ABCA8, ABCB1, ABCB10P3, ABCC12, ABCC8, ABCD2, ABCG2, ABCG4, ABHD17AP4, ABLIM2, ACBD7, ACER2, ACHE, ACO2, ACOT7, ACSBG1, ACSL6, ACTBP11, ACTBP6, ACTG1P12, ACTG1P19, ACTL6B,
ACTN2, ACTP1, ACVR1C, ACVRL1, ADAM11, ADAM21, ADAM21P1, ADAM22, ADAM23, ADAMTS1, ADAMTS3, ADAMTS8, ADAMTS9, ADAMTSL2, ADARB2, ADCY1, ADCY10P1, ADCY2, ADCY5, ADCY8, ADCYAP1, ADCYAP1R1, ADD2, ADGRA1, ADGRB1,
ADGRB2, ADGRB3, ADGRF2P, ADGRF5, ADGRL1, ADGRL2, ADGRL3, ADGRL4, ADGRV1, ADH5P3, ADIRF, ADORA1, ADRA1B, ADRA1D, ADRB3, AFAP1L2, AFF2, AGAP1, AGAP2, AGKP1, AGPAT4, AGT, AHCYL2, AHCYP5, AHNAK2,
AIFM3, AJAP1, AK5, AKAP11, AKAP12, AKAP5, AKAP6, AKR1B1P7, ALDH5A1, ALDOAP1, ALDOC, ALG1L12P, ALK, AMER2, AMER3, AMIGO1, AMMECR1LP1, AMOT, AMPH, AMY2A, ANAPC2, ANGPTL3, ANK1, ANK2, ANK3,
ANKFN1, ANKRD20A18P, ANKRD20A2P, ANKRD20A3P, ANKRD20A9P, ANKRD24, ANKRD26P3, ANKRD30BL, ANKRD34A, ANKRD34C, ANKRD46, ANKRD63, ANKRD7, ANKS1B, ANLN, ANO3, ANO4, ANO5, ANOS1, AP1S1, AP3B2, APBA1, APBA2, APBB1, APBB3,
APC, APLN, APLNR, APLP1, APOBEC4, APOD, APOLD1, APP, AQP11, AQP4, ARAP2, ARFGEF3, ARHGAP20, ARHGAP32, ARHGAP36, ARHGAP39, ARHGAP42, ARHGAP44, ARHGDIG, ARHGEF25, ARHGEF4, ARHGEF9, ARK2C, ARL5AP3, ARL6,
ARNT2, ARPP21, ARVCF, ARX, ASAH2, ASB14, ASB2, ASIC1, ASIC2, ASPHD1, ASPNAT, ASTN1, ASXL3, ATCAY, ATL1, ATP13A2, ATP13A4, ATP1A1, ATP1A2, ATP1A3, ATP1B1, ATP1B1P1, ATP1B2, ATP2A2, ATP2B1,
ATP2B2, ATP2B3, ATP6V1A, ATP6V1G2, ATP6V1G2-DDX39B, ATP6V1H, ATP8A1, ATP8A2, ATP8A2P2, ATP9A, ATRN, ATRNL1, B3GALNT1, B3GALT2, B4GALNT1, B4GALT6, B4GAT1, BAALC, BAIAP2, BAIAP3, BAMBI, BBOX1, BCAN, BCAR1, BCAS1,
BCO2, BDH2P1, BEGAIN, BEND3P1, BEND6, BEX1, BEX2, BGN, BHLHA9, BHLHE22, BHLHE41, BICD1, BMPER, BMPR2, BMS1P22, BOD1L2, BRI3P1, BRINP1, BRINP2, BRINP3, BRMS1L, BRSK1, BRSK2, BSCL2, BSN,
BTBD10P1, BTBD3, BTBD8, BTRC, BUB1B-PAK6, C1QBPP2, C1QC, C1QL1, C1QL2, C1QL3, C1QTNF4, C2CD4C, C4B_2, CA10, CA11, CA2, CA4, CA7, CA8, CABP1, CACHD1, CACNA1B, CACNA1C, CACNA1E, CACNA1I,
CACNA2D1, CACNA2D3, CACNB1, CACNB4, CACNG2, CACNG3, CACNG5, CACNG7, CACNG8, CACYBPP2, CADM2, CADM3, CADM4, CADPS2, CALB2, CALM2P3, CALN1, CALY, CAMK1G, CAMK2A, CAMK2B, CAMK2N1, CAMK4, CAMKK1, CAMKV,
CAMSAP2, CAND2, CAP2, CAPSL, CARTPT, CASKIN1, CASQ1, CBLN1, CBLN2, CBLN4, CCDC110, CCDC160, CCDC177, CCDC184, CCDC3, CCDC85A, CCDC92B, CCK, CCKBR, CCN3, CCN6, CCNA1, CCSAP, CCSER1, CD200,
CD8B2, CDC14C, CDCP2, CDH10, CDH12, CDH13, CDH18, CDH2, CDH20, CDH22, CDH5, CDH7, CDH8, CDH9, CDHR1, CDK14, CDK5R1, CDK5R2, CDKL2, CDKL5, CDO1, CDR1, CDS1, CDYL2, CELF3,
CELF4, CELF5, CELSR2, CELSR3, CEMIP, CEND1, CENPVL3, CEP126, CEP170B, CEP170P1, CEP72, CERS1, CFAP47, CFH, CFL1P6, CGREF1, CH25H, CHAD, CHCHD2P9, CHCHD3P2, CHCHD3P3, CHD5, CHGA, CHGB, CHIC1,
CHL1, CHN1, CHRD, CHRDL1, CHRM1, CHRM2, CHRM3, CHRM4, CHRNA2, CHRNA4, CHRNB2, CHRNE, CHST1, CHST15, CHSY3, CIAPIN1P, CIDEA, CIT, CITED1, CKB, CKMT1A, CKMT1B, CLCA4, CLCN4, CLDN5,
CLEC14A, CLEC2L, CLIC4P1, CLIC4P3, CLIP3, CLPB, CLPTM1, CLSTN1, CLSTN2, CLSTN3, CLU, CLUL1, CLVS2, CMIP, CMTM5, CNDP1, CNIH2, CNKSR2, CNN3P1, CNNM1, CNR1, CNRIP1, CNTFR, CNTN1, CNTN2,
CNTN3, CNTN4, CNTN5, CNTN6, CNTNAP1, CNTNAP2, CNTNAP3, CNTNAP4, CNTNAP5, COBL, COL19A1, COL21A1, COL25A1, COL26A1, COLGALT2, COPS8P2, CORO2B, CORT, CP, CPE, CPEB2, CPEB3, CPLX1, CPLX2, CPLX3,
CPNE4, CPNE5, CPNE6, CPNE9, CPSF1P1, CRACDL, CRB1, CRB2, CREG2, CRH, CRHR1, CRHR2, CRLF1, CRMP1, CRTAC1, CRYAB, CRYM, CSGALNACT1, CSMD1, CSMD2, CSMD3, CSN1S1, CSPG4, CSPG5, CSRNP3,
CTIF, CTNNA2, CTNNA3, CTNND2, CTSF, CTTNBP2, CTXN1, CTXN2, CTXN3, CUL1P1, CUX2, CX3CL1, CXCL14, CXXC4, CYCSP45, CYFIP2, CYP26B1, CYP4F11, CYP4X1, CYP7B1, CYRIA, DAAM2, DAB1, DACH2, DAGLA,
DBX2, DCAF12L2, DCAF8L2, DCC, DCHS2, DCLK1, DCLK2, DCLK3, DDAH1, DDN, DDX55P1, DEFB109D, DGKB, DGKG, DGKI, DIP2C, DIP2C-AS1, DIPK1C, DIRAS1, DIRAS2, DIRAS3, DKK3, DLEU7, DLG2, DLG3,
DLG4, DLGAP1, DLGAP2, DLGAP3, DLL4, DLX1, DLX5, DMAC1P1, DMD, DMRTC1, DMRTC1B, DMTN, DNAAF11, DNAJA4, DNAJC6, DNER, DNM1, DNM3, DOC2A, DOCK3, DOCK4, DOCK9, DOK5, DOK6, DPP10,
DPP6, DPY19L2P1, DPYSL4, DRC11, DRC5, DRD1, DRD5, DRD5P1, DRP2, DSCAM, DSCAML1, DST, DTNA, DTX3, DUSP15, DUSP26, DUSP8, DUSP8P1, DUSP8P2, DYNC1H1, DYNC1I1, DYNC2H1, DYNLL1P1, ECM1, EDIL3,
EDNRA, EEF1A2, EEF1DP4, EFCAB14P1, EFEMP1, EFHD1, EFNB3, EGFR, EGR3, EGR4, EHD3, EIF1AXP1, EIF4A2P4, EIF4BP3, EIF4HP1, ELAPOR2, ELAVL2, ELAVL3, ELAVL4, ELFN1, ELFN2, ELMOD1, ELOVL2, ELOVL4, ELOVL7,
EMX1, ENC1, ENDOD1, ENKUR, ENO2, ENO4, ENPP4, ENPP5, ENPP7P5, ENPP7P6, ENTPD3, ENTREP2, EPAS1, EPB41L1, EPB41L3, EPB41L4B, EPDR1, EPHA3, EPHA4, EPHA5, EPHA6, EPHA7, EPHB1, EPHB6, EPHX4,
ERBB4, ERC2, ERCC2, ERHP1, ERICH3, ERMN, ESAM, ESRRG, ETNPPL, ETV1, EXTL1, F8, FA2H, FABP3, FABP7, FAIM2, FAM107A, FAM110B, FAM120C, FAM131A, FAM131B, FAM133A, FAM135B, FAM13C, FAM162B,
FAM163B, FAM169A, FAM171A2, FAM171B, FAM174A, FAM184A, FAM197Y9, FAM199X, FAM234B, FAM3C, FAM3C2P, FAM43B, FAM81A, FAM8A6P, FASN, FAT3, FAT4, FAXC, FBLL1, FBXL14, FBXL16, FBXL17, FBXL21P, FBXO2, FBXO41,
FBXW7, FEZ1, FGF1, FGF12, FGF14, FGFR3, FHL5, FHOD3, FIBIN, FLG, FLRT1, FLRT3, FLT1, FMN2, FMNL2, FMO2, FMO6P, FN3K, FNDC9, FOLH1, FOXC1, FOXG1, FOXO3B, FOXQ1, FRAS1,
FREM3, FRMD3, FRMD5, FRMPD2B, FRMPD4, FRRS1L, FRY, FRZB, FSCN1, FSCN1P1, FSD1, FSD1L, FSTL4, FSTL5, FTH1P12, FTH1P2, FUNDC2P2, FUT9, FXYD1, FXYD6, FXYD7, FZD3, GABARAPL1, GABBR1, GABBR2,
GABRA1, GABRA2, GABRA3, GABRA4, GABRA5, GABRB1, GABRB2, GABRB3, GABRD, GABRG1, GABRG2, GABRG3, GABRQ, GAD1, GAD2, GAL3ST1, GAL3ST3, GALNT13, GALNT15, GALNT16, GALNT17, GALNT18, GALNT9, GALNTL6, GAP43,
GAPDHP15, GAPDHP25, GAPDHP41, GAPDHP55, GAPDHP61, GAS2L1P2, GAS7, GATM, GDA, GDAP1, GDAP1L1, GDF1, GDF10, GDI1, GFAP, GFRA1, GFRA2, GGT3P, GGT8P, GJA1, GJA4, GJA6P, GJB6, GKN1, GLDC,
GLDN, GLP2R, GLRA2, GLRA3, GLRB, GLUD2, GLULP3, GNAI1, GNAO1, GNAQP1, GNAZ, GNG13, GNG3, GOLGA7B, GOT1, GOT2P3, GPC5, GPD1L, GPHN, GPM6A, GPM6B, GPR12, GPR158, GPR162, GPR17,
GPR179, GPR21, GPR22, GPR26, GPR34, GPR37, GPR37L1, GPR45, GPR6, GPR61, GPR63, GPR75, GPR79P, GPR88, GPRASP1, GPRASP2, GPRASP3, GPRC5B, GPRIN1, GPS2P1, GPX6, GRAMD4P7, GRIA1, GRIA2, GRIA3,
GRIA4, GRID1, GRID2, GRIK1, GRIK2, GRIK3, GRIK4, GRIK5, GRIN2A, GRIN2B, GRIN3A, GRIP1, GRM1, GRM2, GRM3, GRM5, GRM7, GRM8, GRPR, GSG1L, GSTM5P1, GUCA1C, GUCY1A2, GUCY1B1, GXYLT1P3,
GXYLT1P4, GXYLT1P5, GXYLT1P6, GYPA, H1-4, H2AC18, H2AC21, H2BC27P, H2BC4, H2BC6, H2BC7, H2BC8, H3-7, H3C13, H3P36, H4C11, H4C2, H4C5, H4C8, HABP4, HAPLN1, HAPLN2, HAPLN4, HBA1, HBB,
HCN1, HCN2, HCN4, HDAC11, HDX, HECTD2, HECTD4, HECW1, HECW2, HHATL, HHIP, HID1, HIGD1B, HINT3, HIVEP2, HLF, HMGCLL1, HMGN2P13, HNRNPA3P13, HNRNPA3P14, HNRNPCP3, HNRNPCP6, HNRNPKP2, HNRNPKP4, HNRNPUL2-BSCL2,
HOMER1, HOOK1, HPCA, HPCAL4, HPSE2, HR, HRC, HRCT1, HRH3, HRNR, HS3ST4, HS3ST5, HS6ST1P1, HS6ST2, HS6ST3, HSD3BP3, HSD3BP4, HSFY2, HSFY3P, HSP90AB6P, HSP90AB7P, HSPA12A, HSPA1B, HSPA2, HSPA4L,
HSPA8P11, HSPA8P16, HSPA8P19, HSPA8P5, HSPA8P7, HSPA8P8, HSPB8, HSPE1-MOB4, HSPE1P2, HTR1A, HTR1B, HTR1DP1, HTR1E, HTR1F, HTR2A, HTR2C, HTR4, HTR5A, HTR6, HTRA1, HYDIN2, ICAM5, IDS, IDSP1, IFITM9P,
IFNA21, IFNB1, IFT70B, IGF2, IGIP, IGLON5, IGSF11, IGSF21, IGSF8, IGSF9B, IL17D, IL1RAPL1, IL1RAPL2, IL33R, IL34, IL6STP1, ILDR2, IMMP1LP1, INA, INSYN2B, IPCEF1, IPO7P1, IPO8P1, IQCJ, IQSEC2,
IQSEC3, IRAK1BP1, IRS2, IRS4, ISLR, ISLR2, ITGA7, ITGA8, ITGB4, ITM2C, ITPKA, ITPR1, JAG1, JAG2, JAKMIP1, JAKMIP3, JCAD, JPH1, JPH3, JPH4, KALRN, KARS1P1, KBTBD11, KCNA1, KCNA2,
KCNA4, KCNAB1, KCNAB2, KCNB1, KCNB2, KCNC1, KCNC2, KCNC3, KCND2, KCND3, KCNF1, KCNG3, KCNH1, KCNH3, KCNH5, KCNH7, KCNIP1, KCNIP2, KCNIP3, KCNIP4, KCNJ10, KCNJ13, KCNJ3, KCNJ4, KCNJ6,
KCNJ9, KCNK1, KCNK10, KCNK12, KCNK2, KCNK4, KCNMA1, KCNMB2, KCNMB4, KCNN2, KCNN3, KCNQ2, KCNQ3, KCNQ5, KCNS1, KCNS2, KCNT1, KCNT2, KCNV1, KCTD16, KCTD4, KCTD8, KCTD9P2, KDR, KHDRBS2,
KHDRBS3, KIAA0319, KIAA0408, KIAA0513, KIAA1549L, KIF17, KIF1A, KIF1B, KIF21A, KIF3A, KIF3C, KIF5A, KIF5C, KIFAP3, KISS1R, KIT, KITLG, KL, KLC1, KLC2, KLF2P4, KLHL1, KLHL11, KLHL2, KLHL22,
KLHL2P1, KLHL3, KLHL32, KLHL4, KLK6, KLK7, KMO, KNDC1, KRABD5, KRT222, KRT8P15, KRT8P30, KRT8P37, KRT8P47, KRTAP5-2, KSR2, L1CAM, LAMA2, LAMB2, LAMC3, LAMP5, LANCL1, LDB2, LDOC1, LGI1,
LGI2, LGI3, LGI4, LGR5, LHFPL1, LHFPL3, LHX2, LHX6, LIFR, LIMCH1, LIN7A, LINGO1, LINGO2, LMBRD2, LMO3, LMO4, LMTK1, LMTK3, LNX1, LONRF2, LPAR1, LPL, LRATD1, LRCH2, LRFN2,
LRFN5, LRIT3, LRP1, LRP1B, LRP2, LRP4, LRRC3B, LRRC4, LRRC4B, LRRC4C, LRRC53, LRRC7, LRRC73, LRRK2, LRRN1, LRRN2, LRRN3, LRRTM1, LRRTM2, LRRTM3, LRRTM4, LRTM2, LSAMP, LSM14B, LUZP2,
LY6H, LYNX1, LYPD6, LYPD8, LYZL4, LZTS1, MAB21L1, MADD, MAGEC2, MAGEE2, MAGEL2, MAGI2, MAGI3, MAL, MAL2, MAMLD1, MANEAL, MAOA, MAOB, MAP1A, MAP1B, MAP1LC3B2, MAP2, MAP2K1P1, MAP2K4,
MAP3K9, MAP6, MAP7D2, MAP9, MAPK10, MAPK11, MAPK4, MAPK8IP1, MAPK8IP2, MAPK8IP3, MAPRE3, MAPT, MARCHF11, MARCHF4, MARK1, MAST1, MAST3, MATCAP2, MATN3, MBLAC2, MBNL2, MBP, MC4R, MCF2, MCF2L,
MCF2L2, MCHR1, MCHR2, MCTP1, MDGA2, ME3, MED12L, MEF2C, MEF2D, MEGF10, MEGF11, MEGF8, MEPE, MERTK, METTL21C, MFAP3L, MFSD2A, MFSD6, MGAT3, MGAT4C, MGAT5B, MICU3, MID2, MINAR1, MKRN5P,
MKX, MLC1, MLIP, MMD2, MMP16, MMP28, MOAP1, MOBP, MOG, MOXD1, MPP2, MPPED1, MRAP2, MRAS, MRO, MRTFB, MSANTD3-TMEFF1, MSNP1, MT1A, MT1E, MT1M, MT3, MTARC2, MTATP6P19, MTCL3,
MTCO1P28, MTCO2P15, MTCO2P16, MTCO3P15, MTCO3P17, MTCYBP22, MTMR7, MTND1P3, MTND1P36, MTND1P8, MTND2P40, MTND2P5, MTND4P23, MTND4P32, MTND4P34, MTND5P16, MTND5P6, MTSS2, MTURN, MTUS2, MUSTN1, MYBPC1, MYH7, MYL6P1, MYL6P2,
MYLKP1, MYO16, MYO5A, MYOM2, MYRIP, MYT1, MYT1L, NAALAD2, NACC2, NALCN, NALF1, NAP1L2, NAP1L3, NAP1L5, NAPB, NAPEPLD, NBEA, NBEAP1, NBEAP3, NCAM1, NCAM2, NCAN, NCDN, NCEH1, NCKIPSD,
NCR3LG1, NCS1, NDFIP2, NDN, NDNF, NDP, NDRG2, NDRG4, NDST3, NEBL, NECAB1, NECAB2, NEFH, NEFL, NEFM, NEGR1, NEK10, NELL1, NELL2, NEO1, NETO1, NEURL1, NEUROD6, NEXMIF, NFASC,
NFIX, NGEF, NHS, NIPA1, NKAIN2, NKAIN3, NKAIN4, NKIRAS1, NKRF, NKX6-2, NLGN1, NLGN2, NLGN3, NLGN4X, NLGN4Y, NME5, NMNAT2, NMUR2, NOL4, NOMO3, NOS1AP, NOTCH1, NOVA1, NOVA2, NPM1P27,
NPM2, NPTN, NPTX1, NPTX2, NPTXR, NPY, NPY1R, NPY2R, NPY5R, NR1D1, NR1D2, NR2E1, NR2F1, NR3C2, NRCAM, NRG3, NRGN, NRN1, NRSN2, NRXN1, NRXN2, NRXN3, NSF, NSG2, NSMF,
NT5C1A, NTM, NTRK2, NTRK3, NTSR2, NUAK1, NUDT10, NUDT12, NUDT19P3, NUDT4B, NUDT4P2, NWD2, NXPH1, NXPH2, NYAP1, NYAP2, OCA2, OCLM, OFD1P17, OGDHL, OLFM1, OLFM3, OLIG1, OLIG2, OMD,
OMG, OPALIN, OPCML, OPN4, OPN5, OPRK1, OPRL1, OPRM1, OR14I1, OR2AK2, OR2B8, OR2C1, OR2L13, OR2L6P, OR2L9P, OR2X1P, OR7E94P, OR8T1P, OSTN, OTOGL, OTUD7A, OXR1, P2RX5, P2RY12, P2RY14,
P4HTM, PABPC1L2A, PABPC1L2B, PACRG, PACSIN1, PADI2, PAFAH1B1, PAH, PAICSP4, PAK3, PAK5, PAK6, PALM, PALM2AKAP2, PAMR1, PANX2, PAQR6, PAQR9, PARM1, PC, PCDH1, PCDH10, PCDH11X, PCDH11Y, PCDH15,
PCDH17, PCDH18, PCDH19, PCDH20, PCDH7, PCDH8, PCDH9, PCDHA1, PCDHA11, PCDHA13, PCDHA2, PCDHA3, PCDHA6, PCDHA7, PCDHA8, PCDHAC2, PCDHB10, PCDHB12, PCDHB14, PCDHB15, PCDHB17P, PCDHB3, PCDHB4, PCDHB5, PCDHB6,
PCDHB7, PCDHGA11, PCDHGA12, PCDHGA2, PCDHGA3, PCDHGA4, PCDHGA7, PCDHGA9, PCDHGB1, PCDHGB2, PCDHGB5, PCDHGB7, PCDHGC3, PCDHGC4, PCDHGC5, PCK1, PCLO, PCP4, PCP4L1, PCSK1, PCSK1N, PCSK2, PCYOX1L, PDC, PDE10A,
PDE1A, PDE1B, PDE1C, PDE2A, PDE3A, PDE8B, PDGFRA, PDGFRB, PDK2, PDK3, PDK4, PDP1, PDYN, PDZD2, PDZD4, PDZD9, PDZRN4, PEA15, PEBP1P1, PEBP1P2, PEG10, PEG3, PEX5L, PFKM, PFN1P1,
PGAP1, PGAP4, PGBD3, PGBD5, PGK2, PGM2L1, PHACTR3, PHF24, PHYHIP, PHYHIPL, PI15, PI4KA, PIANP, PIGFP2, PIGUP1, PIK3R1, PINK1, PIP4P2, PIP5K1B, PITPNM3, PKIA, PKMP5, PKNOX2, PLA1A, PLAAT1,
PLAT, PLCB1, PLCG2, PLCH1, PLCH2, PLCL1, PLCXD3, PLD5, PLEKHA6, PLEKHB1, PLK2, PLN, PLP1, PLPP3, PLPP4, PLPPR1, PLPPR3, PLPPR4, PLPPR5, PLSCR4, PLXNA2, PLXNA4, PLXNB3, PMP2, PNCK,
PNMA1, PNMA2, PNMA3, PNMA5, PNMA6B, PNMA8A, PNMA8B, PODXL, PODXL2, POGLUT2P1, POLR2CP1, POM121L6P, POMGNT2, POMK, PORCN, POTEJ, POU3F3, POU3F4, POU4F2, PPARGC1A, PPATP1, PPEF1, PPFIA2, PPFIA3, PPFIA4,
PPIAL4F, PPIAP16, PPM1AP1, PPM1E, PPM1L, PPP1R16B, PPP1R1B, PPP1R3F, PPP1R9A, PPP2R2B, PPP2R2C, PPP3CA, PPP3R1, PPP4R4, PRAF2, PRDM8, PRDX2P1, PRELID1P3, PRELP, PREPL, PREX2, PRICKLE2, PRKAA2, PRKACB, PRKAR1B,
PRKAR2B, PRKCB, PRKCE, PRKCG, PRKCZ, PRLHR, PRMT8, PRNP, PRODH, PROKR2, PROX1, PRPF19, PRR18, PRR36, PRRT1, PRRT2, PRRT3, PRSS51, PRUNE2, PSAPL1, PSD, PSD2, PSD3, PSMD10P1, PSPC1P1,
PTGDS, PTGER3, PTGER4P3, PTH2R, PTHLH, PTK2B, PTN, PTP4A1P3, PTP4A2P2, PTPDC1, PTPN20, PTPN5, PTPRB, PTPRD, PTPRG, PTPRK, PTPRN, PTPRN2, PTPRO, PTPRR, PTPRS, PTPRT, PTPRZ1, PURA, PURG,
PWWP3B, QRSL1P1, QRSL1P3, RAB11FIP5, RAB27B, RAB33A, RAB3A, RAB3C, RAB43P1, RAB5CP1, RAB6B, RAB6C, RAB6C-AS1, RAB9B, RAC1P4, RAC1P5, RALYL, RAMP2, RANBP3L, RAP1GAP, RAPGEF4, RAPGEF5, RAPGEFL1, RAPH1, RARB,
RASAL1, RASD1, RASD2, RASGRF1, RASGRF2, RASL11B, RBBP4P3, RBFOX1, RBFOX3, RCAN2, RCVRN, RDH12, REEP1, RELN, REPS2, RERGL, RFPL1, RFPL2, RFPL3, RFX3, RGPD8, RGS20, RGS4, RGS5, RGS6,
RGS7, RGS7BP, RGS8, RHBDD2, RHBDL1, RHBDL3, RHCE, RHOB, RHOBTB2, RHOT1P1, RIMBP2, RIMKLA, RIMS1, RIMS2, RIMS3, RIMS4, RIPPLY2, RIT2, RLBP1, RNASE1, RNF112, RNF128, RNF138P1, RNF148, RNF175,
RNF180, RNF182, RNF208, ROBO2, ROBO4, ROGDI, ROPN1, RORB, ROS1, RPH3A, RPL23AP66, RPL6P27, RPL7P29, RPL7P43, RPRM, RPRML, RPS10-NUDT3, RPS17P5, RPS26P6, RPS26P8, RPSAP38, RSL24D1P1, RSPO1, RSPO2, RTL1,
RTL5, RTN1, RTN3P1, RTN4R, RTN4RL1, RTN4RL2, RTP5, RUNDC3B, RUNX1T1, RUSC1, RUSC2, RXFP1, RXFP3, RXRG, RYR1, RYR2, S100A1, S100B, SACK1A, SACK1C, SALL1, SAMD12, SATB2, SATL1, SBF1P1,
SCAMP5, SCAND3, SCAND3P1, SCARA3, SCD5, SCDP1, SCG2, SCG3, SCG5, SCN1A, SCN2A, SCN2B, SCN3A, SCN3B, SCN4B, SCN8A, SCOC, SCRN1, SCRT1, SDAD1P2, SDR16C5, SEC11B, SEC14L5, SELE, SEMA3E,
SEMA3G, SEMA5B, SEMA6D, SEMA7A, SEPTIN3, SEPTIN4, SEPTIN5, SEPTIN7P8, SEPTIN8, SERINC1, SERP2, SERPINA3, SERPINI1, SERTAD4BP, SERTM1, SESN3, SETP21, SETP3, SEZ6L, SEZ6L2, SGCD, SGCZ, SGIP1, SGO1P1, SGTB,
SH2D5, SH3BGRL2, SH3GL2, SH3GL3, SHANK1, SHANK2, SHANK3, SHC3, SHISA4, SHISA6, SHISA7, SHISAL1, SHROOM2, SHTN1, SIAE, SIRPA, SIRPAP1, SLAIN1, SLC10A4, SLC12A5, SLC16A14, SLC17A6, SLC17A7, SLC1A1, SLC1A2,
SLC1A3, SLC22A10, SLC22A15, SLC22A17, SLC22A8, SLC24A2, SLC24A3, SLC25A18, SLC25A22, SLC25A27, SLC25A31, SLC25A4, SLC26A4, SLC2A12, SLC2A13, SLC30A10, SLC30A3, SLC32A1, SLC35E2A, SLC35F1, SLC35F3, SLC38A11, SLC38A3, SLC39A12, SLC41A3,
SLC45A1, SLC45A4, SLC4A10, SLC4A11, SLC4A3, SLC52A3, SLC60A1, SLC6A1, SLC6A11, SLC6A12, SLC6A13, SLC6A15, SLC6A17, SLC6A7, SLC7A10, SLC7A14, SLC7A4, SLC7A5, SLC8A1, SLC8A2, SLC8A3, SLC9A2, SLC9A6, SLC9B2, SLCO1A2,
SLCO1C1, SLCO2B1, SLCO4A1, SLIT1, SLIT2, SLITRK1, SLITRK2, SLITRK3, SLITRK4, SLITRK5, SMG1P4, SMG1P7, SMIM10L2B, SMIM13, SMIM17, SMIM18, SMIM43, SMIM45, SMOC1, SMOC2, SNAP25, SNAP91, SNCA, SNCB, SNCG,
SNPH, SNTA1, SNTG1, SNX10, SNX18P13, SNX18P7, SNX29P1, SOBP, SORBS1, SORBS2, SORCS1, SORCS2, SORCS3, SORL1, SORT1, SOSTDC1, SOWAHA, SOWAHB, SOX1, SOX10, SOX18, SOX2, SOX5, SOX8, SP9,
SPARCL1, SPHKAP, SPINK13, SPOCK1, SPOCK2, SPOCK3, SPON1, SPP1, SPRY3, SPRYD3, SPTAN1, SPTB, SPTBN1, SPTBN2, SPTBN4, SPTSSB, SPX, SRCIN1, SRGAP3, SRMP2, SRRM4, SST, SSTR1, SSTR4, SSX1,
SSX13P, SSX2IP, ST13P20, ST6GAL2, ST6GALNAC3, ST6GALNAC5, ST8SIA3, ST8SIA5, STEAP2, STMN2, STMN3, STMN4, STOX1, STOX2, STS, STUM, STX1A, STX1B, STXBP1, STXBP5, STXBP5L, STXBP6, STYK1, SUCLA2P1, SUCLG2P2,
SULT4A1, SUMO2P10, SUSD4, SUSD5, SV2A, SV2B, SV2C, SVOP, SYBU, SYF2P2, SYN1, SYN2, SYN3, SYNDIG1, SYNE1, SYNGAP1, SYNGR1, SYNGR3, SYNJ1, SYNM, SYNPO, SYNPO2, SYNPR, SYP, SYS1-DBNDD2,
SYT1, SYT10, SYT11, SYT13, SYT16, SYT17, SYT2, SYT3, SYT4, SYT5, SYT7, SYT9, SYTL5, TAC3, TACR3, TAFA1, TAFA2, TAFA5, TAGLN3, TANC2, TARDBPP2, TAS2R13, TAS2R14, TAS2R15P, TAS2R19,
TAS2R20, TAS2R30, TAS2R31, TAS2R43, TAS2R8, TATDN2P1, TBC1D30, TBR1, TBX18, TCAF1P1, TCEAL2, TCEAL5, TCEAL6, TCEAL7, TCP10L3, TCP11L1, TDRD5, TECPR2, TEF, TEK, TENM1, TENM2, TENM3, TEX26, TF,
TGFB2, TGFBR3L, TGIF1P1, THAP10, THAP12P2, THAP12P8, THBS2, THBS4, THRA, THRB, THSD7A, THSD7B, THY1, TJP1, TLCD4, TLL1, TLN2, TM4SF1, TMC5, TMED10P1, TMEFF2, TMEM100, TMEM108, TMEM121B, TMEM130,
TMEM132A, TMEM132B, TMEM132C, TMEM132D, TMEM144, TMEM151A, TMEM151B, TMEM158, TMEM170B, TMEM178A, TMEM178B, TMEM179, TMEM196, TMEM198, TMEM215, TMEM229A, TMEM232, TMEM235, TMEM240, TMEM25, TMEM278, TMEM35A, TMEM47, TMEM59L, TMEM63C,
TMEM74, TMOD1, TMOD2, TMPPE, TMPRSS11D, TMTC1, TMTC2, TNFRSF6B, TNNI3K, TNR, TNXB, TOLLIP, TOM1L2, TOX2, TP53TG3C, TP53TG3E, TPPP, TPPP3, TPTE2, TPTE2P1, TPTE2P5, TRAF6P1, TRAM1L1, TRAPPC13P1, TRHDE,
TRIL, TRIM2, TRIM23, TRIM32, TRIM36, TRIM49D1, TRIM60P19, TRIM67, TRIM9, TRO, TRPC1, TRPC3, TRPC4, TRPC5, TRPC6, TRPM2, TRPM3, TSHZ3, TSPAN13, TSPAN19, TSPAN7, TSPOAP1, TSPYL2, TSPYL4, TSPYL5,
TSPYL6, TTBK1, TTC23L, TTC33, TTC3P1, TTC9B, TTLL11, TTLL7, TUB, TUBA4A, TUBB2A, TUBB2B, TUBB3, TUBB3P1, TUBB4A, TUBB4AP1, TUBB4BP2, TUBG2, TXLNGY, UBE2E2, UBE2MP1, UBE2QL1, UBE2SP1, UBE2SP2, UBE2V2P4,
UBR3, UBXN10, UCHL1, UGT1A7, UGT8, UHRF2P1, UNC13A, UNC13C, UNC5A, UNC5C, UNC5D, UNC79, UNC80, UNC93B3, UPP2, USP11, USP17L2, USP9Y, USP9YP14, USP9YP21, UTS2R, UTY, VAT1L, VDAC1P4, VDAC1P6,
VDAC1P7, VGF, VIP, VN1R20P, VPS26BP1, VPS35P1, VSNL1, VSTM2A, VSTM2B, VSTM2L, VSTM5, VWA5B2, VWC2, VWC2L, VWF, VWFP1, WASF1, WASF3, WDR17, WDR47, WDR7, WDR74, WFIKKN2, WFS1, WIF1,
WIPF3, WLS, WNK2, WNT10B, WNT16, WNT7A, WSCD2, XK, XKR6, XKR7, XPO6P1, YPEL4, YTHDF1P1, YWHABP2, YWHAEP5, YWHAG, YWHAH, YWHAZP5, ZBBX, ZBTB45P1, ZBTB47, ZBTB8OSP2, ZC2HC1A, ZCCHC12, ZDBF2,
ZDHHC20P4, ZDHHC21, ZDHHC22, ZDHHC23, ZFHX4, ZFPM2, ZFY, ZFYVE28, ZFYVE9, ZIC1, ZIC3, ZIC4, ZIM2, ZMAT4, ZNF204P, ZNF209P, ZNF233, ZNF25, ZNF322P1, ZNF354B, ZNF365, ZNF385B, ZNF385D, ZNF460, ZNF483,
ZNF488, ZNF536, ZNF638, ZNF648, ZNF727, ZNF728, ZNF750, ZNF75A, ZNF777, ZNF804B, ZNF831, ZNF885P, ZPR1P1, ZSCAN1

Set: CINGULATE GYRUS
